Set: plin2
Organism: Homo sapiens
Source: Harmonizome dataset GeneRIF Biological Term Annotations
Set type: biological term
Association: gene-biological term associations from literature-supported statements describing functions of genes
Measurement: association by literature curation
perilipin 2. The protein encoded by this gene belongs to the perilipin family, members of which coat intracellular lipid storage droplets. This protein is associated with the lipid globule surface membrane material, and maybe involved in development and maintenance of adipose tissue. However, it is not restricted to adipocytes as previously thought, but is found in a wide range of cultured cell lines, including fibroblasts, endothelial and epithelial cells, and tissues, such as lactating mammary gland, adrenal cortex, Sertoli and Leydig cells, and hepatocytes in alcoholic liver cirrhosis, suggesting that it may serve as a marker of lipid accumulation in diverse cell types and diseases. Alternatively spliced transcript variants have been found for this gene. [provided by RefSeq, Mar 2011] (NCBI Entrez Gene Database, 123)

Genes (2):
- FOXO3 (forkhead box O3)
- PLIN2 (perilipin 2)
